thymocyte migration
Danio rerio, ZFIN single-gene phenotypes, by affected structure or process

The movement of a thymocyte through distinct intrathymic niches (e.g. medulla, cortex), where it receives a unique set of developmental cues required for T-cell development.

Identifier: GO:0072679
Synonyms: thymic lymphocyte migration
Parent terms: is a T cell migration
Aspect: biological process

Genes whose perturbation gives this phenotype (1):
- ccl25a (C-C motif chemokine ligand 25a): (disrupted) WT + MO3-ccl25a + MO4-tp53 ZDB-PUB-120807-5; (disrupted) WT + MO4-ccl25a + MO4-tp53 ZDB-PUB-120807-5
